Relations of Homo sapiens SNX15 in MSigDB transcription factor motif sets, through Pathway Commons

SNX15 has its expression controlled by HOXA4; NF1.